Organism: Homo sapiens
Source: DISEASES (Jensen lab), experiments channel; confidence from 1 to 5

Genes annotated directly (1):
- WSB1 (WD repeat and SOCS box containing 1): confidence 1, TIGA

Term: chronic myeloid leukemia
A myeloid leukemia that is characterized by over production of white blood cells.
Identifier: DOID:8552
Synonyms: chronic granulocytic leukaemia; chronic granulocytic leukemia; chronic granulocytic leukemias; chronic myelocytic leukemia; chronic myelocytic leukemias; chronic myelogenous leukaemia
Parent terms: is a myeloid neoplasm; is a myeloid leukemia
